Organism: Homo sapiens
Source: DSigDB
Evidence: PubChem bioassay activity

Targets (3):
- DRD1 (dopamine receptor D1): Potency 14.1254 uM
- EHMT2 (euchromatic histone lysine methyltransferase 2): Potency 18.8876 uM
- HTR2A (5-hydroxytryptamine receptor 2A)

Compound: MOLINDONE
